Organism: Homo sapiens
Source: Harmonizome dataset GeneSigDB Published Gene Signatures
Set type: PubMedID
Association: gene-PubMedID associations by PubMedID of publication reporting gene signature
Measurement: association by data aggregation

Genes (34):
ACTB, S100A10, TNFRSF8, SEMA4A, IL1R2, TXNIP, ARHGDIB, TGM2, ECM1, RPS2, RPLP1, ADSL, RPL26, IL17A, C1QTNF12, FRMD4B, IGFBP4, TRAT1, CNN3, LUM, RPL13, LGALS1, RPL5, HLA-A, CASP3,
S100A4, GZMH, RGS16, GAPDH, SPP1, SOCS3, AHR, PABPC1, CXCR6

Set: 18178870-Table1
Study: PMID:18178870
Link: http://genesigdb.org/genesigdb/signaturedetail.jsp?signatureId=18178870-Table1
